Phenotype: abnormal liver sinusoidal endothelial cell morphology
Species: Mus musculus
Database: Mouse Genome Informatics, Mammalian Phenotype annotations of single-gene genotypes
Description: any structural anomaly of the endothelial cells that line the hepatic sinusoids, constituting the sinusoidal wall; these represent the most abundant non-parenchymal hepatic cell population, are characterized by the presence of fenestrae clustered in sieve plates and lacking a basement membrane, play roles in filtration, endocytosis, antigen presentation and leukocyte recruitment, and in combination with Kupffer cells, constitute a scavenger system in the body
Identifier: MP:0031148
Synonyms: abnormal hepatic sinusoidal endothelial cell morphology; abnormal HSEC morphology; abnormal LSEC morphology
Parent terms: is a abnormal vascular endothelial cell morphology; is a abnormal liver sinusoid morphology

Genes whose perturbation gives this phenotype (4):
- Glmp (glycosylated lysosomal membrane protein): Glmp<Gt(P084H04)Wrst>/Glmp<Gt(P084H04)Wrst> PMID:31661432
- Mfsd1 (major facilitator superfamily domain containing 1): Mfsd1<tm1a(KOMP)Wtsi>/Mfsd1<tm1a(KOMP)Wtsi> PMID:31661432
- Manba (mannosidase, beta A, lysosomal): Manba<tm1Khf>/Manba<tm1Khf> PMID:16377659
- Arsg (arylsulfatase G): Arsg<tm1Tdi>/Arsg<tm1Tdi> PMID:22689975
